Set: EGR1 19032775 ChIP-ChIP M12 Human
Species: Homo sapiens
Database: Enrichr library ChEA 2022
Study: PMID:19032775
Set type: target genes near binding peaks of a transcription factor in ChIP experiments
Resource: https://maayanlab.cloud/chea3/

Genes (210):
C1GALT1, IL18R1, GSTA3, PIP4K2A, SAMD1, PENK, BLK, GTPBP4, MTAP, LRP2, CD40LG, SENP1, LDOC1, GDAP1, APBA2, SMAD1, DNMT3A, CSF3, MVP, SLC15A1, HOXB6, RGS3, HERC5, SOX11, SPATA1,
CRYGA, SLAMF7, PGC, ITGA5, NOS1, NME2, STXBP3, RRAS2, CLDN1, PCYT1A, ZNF565, ZNF345, BMF, PTPRO, CLDN3, CYP4F11, CYSLTR1, TRAF6, HDAC9, SERPINB13, TM9SF2, BMP4, DMRT1, CD1E, STC1,
GLI2, CAMSAP1, EGR2, NPBWR1, GPR63, OPN4, CAMK1G, EN1, PRTN3, RGS14, CITED4, HSD17B2, CMA1, APOL4, ITM2C, CNOT2, PPIH, CASP7, IFITM2, MAP4, SLC8A1, TRIM39, CCKBR, PSG4, KIR2DS5,
PTPRCAP, MMP9, KIR2DL2, EPHB1, GGPS1, PRKCSH, TRPV5, NFIX, PAK6, CHD1, ACADVL, IL1R1, STAP1, HLX, CBX4, SLC24A1, MYOC, SLPI, SORD, SNX25, KRTAP12-1, AGXT2, HOXA2, CRTAM, LPXN,
KRT14, KCNK2, IL11RA, EGFR, SEMA3B, STARD13, GYS1, DYRK2, SLC11A1, OSM, TLE4, PSG1, HAS1, C1QB, GDF5, CASP1, CDH3, MAX, BBC3, SLC6A6, CLPS, RGS11, NDUFB9, ASCL1, SLC18A1,
CTRL, NT5E, YTHDF2, POU4F1, MAP3K7, HK1, BLZF1, OR2W1, RAB40A, PNMA1, MCHR1, KCNK3, ISL2, SPTAN1, ZDHHC9, TAF6, PRSS23, RELT, PRKX, HTN3, CDKN1B, MAP7, ITPK1, ADAR, NME1,
NFIC, ABCC12, PSD3, CXCL9, VAMP2, FAH, MRPS30, SLN, MAP2K5, KISS1R, SGCD, GBP2, C1QTNF2, KRT16, SPC24, CDK8, RTN2, PTPN13, CPNE6, ETS2, RHAG, CGREF1, AKAP9, PSG9, ZNF74,
MAP2, ANP32D, HSF4, NOSIP, DEGS1, TNP2, KDSR, HADHB, UBE4B, SLC45A2, KHSRP, GLUL, IVNS1ABP, PANX3, CRYM, CHRNA2, MAP2K1, ELF2, PINX1, LIMK1, AP3S1, RAB5B, SLC6A12, BCL2L14, GBA2,
ZNF207, IL15, ADK, PRCP, POLR3E, DCTN4, LPAR3, FOSL2, TBCA, GMPS
